Organism: Homo sapiens
Source: Enrichr library lncHUB lncRNA Co-Expression
Set type: genes whose expression correlates most with the named gene across public RNA-seq samples
Resource: https://amp.pharm.mssm.edu/lnchub/

Genes (100):
- ADGRF4 (adhesion G protein-coupled receptor F4)
- AMMECR1 (AMMECR nuclear protein 1)
- ANXA8 (annexin A8)
- ANXA8L1 (annexin A8 like 1)
- ARHGAP23 (Rho GTPase activating protein 23)
- ARHGAP27 (Rho GTPase activating protein 27)
- ARHGEF5 (Rho guanine nucleotide exchange factor 5)
- ARPC2 (actin related protein 2/3 complex subunit 2)
- BAIAP2L1 (BAR/IMD domain containing adaptor protein 2 like 1)
- BDKRB1 (bradykinin receptor B1)
- BMAL2 (basic helix-loop-helix ARNT like 2)
- BNC1 (basonuclin zinc finger protein 1)
- BORA (BORA aurora kinase A activator)
- C6orf132 (chromosome 6 open reading frame 132)
- CAPN1 (calpain 1)
- CAPN15 (calpain 15)
- CBLC (Cbl proto-oncogene C)
- CLDN15 (claudin 15)
- CRYBG2 (crystallin beta-gamma domain containing 2)
- CYP2S1 (cytochrome P450 family 2 subfamily S member 1)
- DAPP1 (dual adaptor of phosphotyrosine and 3-phosphoinositides 1)
- DAZAP1 (DAZ associated protein 1)
- DTX2 (deltex E3 ubiquitin ligase 2)
- E2F4 (E2F transcription factor 4)
- E2F8 (E2F transcription factor 8)
- EHBP1L1 (EH domain binding protein 1 like 1)
- ELF4 (E74 like ETS transcription factor 4)
- EPHA1 (EPH receptor A1)
- EPHA2 (EPH receptor A2)
- ESRP2 (epithelial splicing regulatory protein 2)
- EVPL (envoplakin)
- FANCA (FA complementation group A)
- GEN1 (GEN1 structure-specific endonuclease)
- GJB3 (gap junction protein beta 3)
- GNA15 (G protein subunit alpha 15)
- GRHL3 (grainyhead like transcription factor 3)
- IKBKE (inhibitor of nuclear factor kappa B kinase subunit epsilon)
- INAVA (innate immunity activator)
- ITGB4 (integrin subunit beta 4)
- KLF5 (KLF transcription factor 5)
- KRT19 (keratin 19)
- LAD1 (ladinin 1)
- LRRC1 (leucine rich repeat containing 1)
- MARK2 (microtubule affinity regulating kinase 2)
- MFSD11 (major facilitator superfamily domain containing 11)
- MKI67 (marker of proliferation Ki-67)
- MST1R (macrophage stimulating 1 receptor)
- MXD1 (MAX dimerization protein 1)
- MYD88 (MYD88 innate immune signal transduction adaptor)
- MYO19 (myosin XIX)
- NBEAL2 (neurobeachin like 2)
- NECTIN1 (nectin cell adhesion molecule 1)
- NHSL3 (NHS like 3)
- NOM1 (nucleolar protein with MIF4G domain 1)
- OVOL1 (ovo like transcriptional repressor 1)
- PATL1 (PAT1 homolog 1, processing body mRNA decay factor)
- PEDS1 (plasmanylethanolamine desaturase 1)
- PGM2 (phosphoglucomutase 2)
- PITX1 (paired like homeodomain 1)
- PKP3 (plakophilin 3)
- PLCB3 (phospholipase C beta 3)
- PLEKHG6 (pleckstrin homology and RhoGEF domain containing G6)
- PLP2 (proteolipid protein 2)
- POLQ (DNA polymerase theta)
- PPARGC1B (PPARG coactivator 1 beta)
- PPP1R13L (protein phosphatase 1 regulatory subunit 13 like)
- PRICKLE3 (prickle planar cell polarity protein 3)
- PRSS22 (serine protease 22)
- PTBP1 (polypyrimidine tract binding protein 1)
- PTBP3 (polypyrimidine tract binding protein 3)
- PTK6 (protein tyrosine kinase 6)
- RAPGEFL1 (Rap guanine nucleotide exchange factor like 1)
- RARG (retinoic acid receptor gamma)
- REEP4 (receptor accessory protein 4)
- RHBDF2 (rhomboid 5 homolog 2)
- RHBDL2 (rhomboid like 2)
- RNF19B (ring finger protein 19B)
- RPS6KA4 (ribosomal protein S6 kinase A4)
- RREB1 (ras responsive element binding protein 1)
- S100A11 (S100 calcium binding protein A11)
- SACK1H (scaffolding CK1 anchoring protein H)
- SBNO2 (strawberry notch homolog 2)
- SH2D3A (SH2 domain containing 3A)
- SH3RF2 (SH3 domain containing ring finger 2)
- SIRT7 (sirtuin 7)
- SMURF1 (SMAD specific E3 ubiquitin protein ligase 1)
- SPDYE16 (speedy/RINGO cell cycle regulator family member E16)
- STIL (STIL centriolar assembly protein)
- STK38 (serine/threonine kinase 38)
- TCF20 (transcription factor 20)
- TET3 (tet methylcytosine dioxygenase 3)
- TMPRSS4 (transmembrane serine protease 4)
- TRIM16 (tripartite motif containing 16)
- TRIM29 (tripartite motif containing 29)
- TTC22 (tetratricopeptide repeat domain 22)
- TTF2 (transcription termination factor 2)
- UPK3B (uroplakin 3B)
- ZBTB7A (zinc finger and BTB domain containing 7A)
- ZC3H12A (zinc finger CCCH-type containing 12A)
- ZNF598 (zinc finger protein 598, E3 ubiquitin ligase)

Gene set: DTX2P1-UPK3BP1-PMS2P11
